# negative regulation of nitric-oxide synthase activity (GO:0051001)

Organism: Rattus norvegicus
Source: miEAA, GO Annotations indirect mature

microRNAs (1):
rno-miR-208a-3p
